ZNF20 (zinc finger protein 20)
Homo sapiens, TransmiR v3, ChIP-seq

Level 1: binding at a predicted promoter (3):
- hsa-mir-7-3
- hsa-mir-4793
- hsa-mir-12136
